Organism: Mus musculus
Source: miEAA, miRBase Seed family mature

microRNAs (1):
mmu-miR-6990-3p

microRNA set: GCCCUGC
